Organism: Homo sapiens
Source: miEAA, NPInter mature

microRNAs (144):
hsa-miR-3167, hsa-miR-20a-3p, hsa-miR-758-3p, hsa-miR-29b-2-5p, hsa-miR-126-3p, hsa-miR-466, hsa-miR-496, hsa-miR-215-5p, hsa-miR-708-3p, hsa-miR-381-3p, hsa-miR-3120-3p, hsa-miR-15a-3p, hsa-miR-4320, hsa-miR-548g-3p, hsa-miR-3145-3p, hsa-miR-369-3p, hsa-miR-4310, hsa-miR-877-3p, hsa-miR-217-5p, hsa-miR-141-3p, hsa-miR-362-5p, hsa-miR-513a-3p, hsa-miR-2115-3p, hsa-miR-195-3p, hsa-miR-524-3p,
hsa-miR-1267, hsa-miR-21-3p, hsa-miR-3139, hsa-miR-452-3p, hsa-miR-548u, hsa-miR-655-3p, hsa-miR-383-5p, hsa-miR-151b, hsa-miR-569, hsa-miR-1290, hsa-miR-620, hsa-miR-1283, hsa-miR-384, hsa-miR-509-3-5p, hsa-miR-888-3p, hsa-miR-3140-3p, hsa-miR-6835-3p, hsa-miR-616-3p, hsa-miR-1229-3p, hsa-miR-548v, hsa-miR-3148, hsa-miR-3155a, hsa-miR-548a-3p, hsa-miR-1324, hsa-miR-449b-3p,
hsa-miR-155-3p, hsa-miR-30d-3p, hsa-miR-371a-3p, hsa-miR-377-3p, hsa-miR-525-3p, hsa-miR-552-3p, hsa-miR-548x-3p, hsa-miR-542-3p, hsa-miR-876-3p, hsa-miR-374b-3p, hsa-miR-342-3p, hsa-miR-378b, hsa-miR-146a-3p, hsa-miR-4282, hsa-miR-3123, hsa-miR-2276-3p, hsa-miR-935, hsa-miR-607, hsa-miR-548t-5p, hsa-miR-589-3p, hsa-miR-1202, hsa-miR-509-3p, hsa-miR-1260b, hsa-miR-548e-3p, hsa-miR-6884-5p,
hsa-miR-4257, hsa-miR-486-3p, hsa-miR-1245a, hsa-miR-4261, hsa-miR-539-5p, hsa-miR-548f-3p, hsa-miR-139-3p, hsa-miR-184, hsa-miR-373-3p, hsa-miR-6807-3p, hsa-miR-1179, hsa-miR-128-3p, hsa-miR-28-3p, hsa-miR-34b-3p, hsa-miR-2114-3p, hsa-miR-498-5p, hsa-miR-597-5p, hsa-miR-3121-3p, hsa-miR-500b-5p, hsa-miR-30a-3p, hsa-miR-181a-2-3p, hsa-miR-1271-5p, hsa-miR-300, hsa-miR-186-3p, hsa-miR-1270,
hsa-miR-150-3p, hsa-miR-3144-3p, hsa-miR-30e-3p, hsa-miR-494-3p, hsa-miR-887-3p, hsa-miR-223-3p, hsa-miR-633, hsa-miR-615-3p, hsa-miR-1243, hsa-miR-520d-3p, hsa-miR-556-3p, hsa-miR-9-3p, hsa-miR-3171, hsa-miR-610, hsa-miR-192-3p, hsa-miR-338-3p, hsa-miR-330-3p, hsa-miR-140-3p, hsa-miR-590-3p, hsa-miR-129-2-3p, hsa-miR-100-3p, hsa-miR-27b-3p, hsa-miR-455-3p, hsa-miR-889-3p, hsa-miR-16-2-3p,
hsa-miR-205-3p, hsa-miR-4307, hsa-miR-657, hsa-miR-96-3p, hsa-miR-548c-3p, hsa-miR-499a-3p, hsa-miR-619-3p, hsa-miR-3065-3p, hsa-miR-3074-3p, hsa-miR-513b-5p, hsa-miR-200a-3p, hsa-miR-151a-3p, hsa-miR-27a-3p, hsa-miR-197-3p, hsa-miR-653-5p, hsa-miR-554, hsa-miR-600, hsa-miR-146b-3p, hsa-miR-34c-3p

microRNA set: TMEM66
